Organism: Gallus gallus
Source: miRDB v6.0
Method: targets predicted by MirTarget, scored from 50 to 100; a score above 80 is most likely real

Predicted targets, score 80 to 90 (41):
ABI2, B3GALT2, C4orf33, CA10, CAPN15, CBP1A1, CHN2, CLCN4, DIAPH3, ELF5, GRIA4, GSG1, HIC2, HJURP, HNRNPR, HUNK, INO80C, INPP5A, IQSEC1, KLHDC7A, LOC107052453, LOC420770, LOC428714, LYPD2, MBP,
MUT, NAALADL2, NAV2, PACC1, PCDH7, PLEKHG4, RAD54B, RIOK3, SH2B3, TAFA2, TMEM129, WDR48, WIPI2, WRAP73, XKR6, ZCCHC8

Predicted targets, score 90 to 100 (10):
- CHM (CHM, Rab escort protein 1)
- CIAPIN1 (cytokine induced apoptosis inhibitor 1)
- CLCN1 (chloride voltage-gated channel 1)
- GPR6 (G protein-coupled receptor 6)
- HTATSF1 (HIV-1 Tat specific factor 1)
- LOC101750509 (uncharacterized LOC101750509)
- MAP3K1 (mitogen-activated protein kinase kinase kinase 1)
- RAB23 (RAB23, member RAS oncogene family)
- RBBP7 (RB binding protein 7, chromatin remodeling factor)
- SAG (S-antigen visual arrestin)

Transcript models since retired from RefSeq, score 80 or more (21):
XM_004937759 XM_004941321 XM_004942662 XM_015275786 XM_015277946 XM_015279986 XM_015281439 XM_015283870 XM_015284399 XM_015284829 XM_015286893 XM_015287552 XM_015287553 XM_015287554 XM_015289009 XM_015289010 XM_015293210 XM_015294037 XM_015296247 XM_015296879 XM_015299720

microRNA: gga-miR-1551-3p
